macular retinal edema
Xenopus laevis, Alliance of Genome Resources disease annotations

Fluid accumulation in the outer layer of the MACULA LUTEA that results from intraocular or systemic insults. It may develop in a diffuse pattern where the macula appears thickened or it may acquire the characteristic petaloid appearance referred to as cystoid macular edema. Although macular edema may be associated with various underlying conditions, it is most commonly seen following intraocular surgery, venous occlusive disease, DIABETIC RETINOPATHY, and posterior segment inflammatory disease. (From Survey of Ophthalmology 2004; 49(5) 470-90)

Identifier: DOID:4449
Synonyms: Central Retinal Edema, Cystoid; Irvine Gass Syndrome; macular edema; macular oedema; macular retinal oedema
Parent terms: is a macular degeneration; is a retinal edema
Evidence codes: IEA electronic annotation

Associated genes (17):
- vegfa.S (vascular endothelial growth factor A S homeolog): marker via orthology, IEA based on VEGFA (Hsa)
- il6.L (interleukin 6 L homeolog): marker via orthology, IEA based on IL6 (Hsa)
- kdr.L (kinase insert domain receptor L homeolog): marker via orthology, IEA based on KDR (Hsa)
- epo.L (erythropoietin L homeolog): marker via orthology, IEA based on EPO (Hsa)
- hif1a.S (hypoxia inducible factor 1 subunit alpha S homeolog): marker via orthology, IEA based on HIF1A (Hsa)
- nos3.L (nitric oxide synthase 3 L homeolog): implicated via orthology, IEA based on NOS3 (Hsa)
- fgf2.S (fibroblast growth factor 2 S homeolog): marker via orthology, IEA based on FGF2 (Hsa)
- kdr.S (kinase insert domain receptor S homeolog): marker via orthology, IEA based on KDR (Hsa)
- hif1a.L (hypoxia inducible factor 1 subunit alpha L homeolog): marker via orthology, IEA based on HIF1A (Hsa)
- il6.S (interleukin 6 S homeolog): marker via orthology, IEA based on IL6 (Hsa)
- serpinf1.L (serpin peptidase inhibitor, clade F (alpha-2 antiplasmin, pigment epithelium derived factor), member 1 L homeolog): implicated via orthology, IEA based on SERPINF1 (Hsa)
- fgf2.L (fibroblast growth factor 2 L homeolog): marker via orthology, IEA based on FGF2 (Hsa)
- epo.S (erythropoietin S homeolog): marker via orthology, IEA based on EPO (Hsa)
- flt1.L (fms-related tyrosine kinase 1 L homeolog): marker via orthology, IEA based on FLT1 (Hsa)
- clu.L (clusterin L homeolog): marker via orthology, IEA based on CLU (Hsa)
- vegfa.L (vascular endothelial growth factor A L homeolog): marker via orthology, IEA based on VEGFA (Hsa)
- flt1.S (fms-related tyrosine kinase 1 S homeolog): marker via orthology, IEA based on FLT1 (Hsa)
